albuminuria; inflammation; kidney diseases
Homo sapiens, Harmonizome dataset GAD Gene-Disease Associations

disease cluster belonging to disease group renal (Genetic Association Database)

Set type: disease
Association: gene-disease associations curated from genetic association studies
Measurement: genetic association by data aggregation from genome-wide association and other genetic association studies

Genes (25):
- IL4R (interleukin 4 receptor)
- PPARG (peroxisome proliferator activated receptor gamma)
- B9D2 (B9 domain containing 2)
- SERPINE1 (serpin family E member 1)
- ADRB2 (adrenoceptor beta 2)
- NOS3 (nitric oxide synthase 3)
- FGB (fibrinogen beta chain)
- F5 (coagulation factor V)
- APOE (apolipoprotein E)
- ITGB3 (integrin subunit beta 3)
- F2 (coagulation factor II, thrombin)
- IL1B (interleukin 1 beta)
- IL4 (interleukin 4)
- MBL2 (mannose binding lectin 2)
- TNF (tumor necrosis factor)
- NOS2 (nitric oxide synthase 2)
- CAT (catalase)
- VDR (vitamin D receptor)
- CCL5 (C-C motif chemokine ligand 5)
- IL10 (interleukin 10)
- TGFB1 (transforming growth factor beta 1)
- GCKR (glucokinase regulator)
- CRP (C-reactive protein)
- TLR4 (toll like receptor 4)
- FCGR2A (Fc gamma receptor IIa)
